GO term: dendrite cytoplasm
Species: Drosophila melanogaster
Database: Gene Ontology annotations
Description: All of the contents of a dendrite, excluding the surrounding plasma membrane.
Identifier: GO:0032839
Synonyms: dendritic cytoplasm
Parent terms: is a neuron projection cytoplasm; part of dendrite
Aspect: cellular component
Evidence codes: IEA electronic annotation

Genes annotated directly (3):
- Kif3C (Kinesin family member 3C): located in, IEA
- stau (staufen): located in, IEA
- Khc (Kinesin heavy chain): located in, IEA
